ALDH2 (Homo sapiens): relations recorded in curated interaction databases

ALDH2 interacts with AARS2 (BioGRID) [PMID 31536960]; ACAD9 (BioGRID) [PMID 32877691]; ACOX1 (BioGRID) [PMID 31536960]; ALDH1A1 (IntAct/BioGRID) [PMID 21988832]; ALDH1A2 (IntAct/BioGRID) [PMID 26186194, 28514442, 33961781]; ALDH1B1 (BioGRID) [PMID 31536960, 33961781]; ALDH6A1 (IntAct/BioGRID) [PMID 26186194, 28514442, 33961781]; APOA1 (IntAct/BioGRID) [PMID 26186194, 28514442, 33961781]; APP (BioGRID) [PMID 21832049]; ATG16L1 (BioGRID) [PMID 30196744]; AUH (BioGRID) [PMID 32877691]; BAG1 (BioGRID) [PMID 34428256]; BIRC3 (BioGRID) [PMID 30948266]; BTRC (BioGRID) [PMID 26091241]; C1QBP (BioGRID) [PMID 32877691]; C9orf78 (BioGRID) [PMID 35241646]; CALML5 (IntAct/BioGRID) [PMID 26186194, 28514442, 33961781]; CAPNS1 (BioGRID) [PMID 31536960]; CEP135 (IntAct) [PMID 35709258]; CFTR (IntAct) [PMID 36012204]; CHCHD1 (BioGRID) [PMID 32877691]; CLPP (BioGRID) [PMID 31056398, 32628020]; COX4I1 (BioGRID) [PMID 34079125]; CRMP1 (IntAct/BioGRID/HPRD) [PMID 16169070]; CS (BioGRID) [PMID 34079125].
ALDH2 interacts with CUL3 (IntAct/BioGRID) [PMID 21145461]; CUL4A (BioGRID) [PMID 30945288]; DENND10 (IntAct) [PMID 16169070]; DENND10P1 (HPRD) [PMID 16169070]; DIABLO (BioGRID) [PMID 31536960]; EIF6 (BioGRID/HPRD) [PMID 16169070]; ERG28 (IntAct/BioGRID/HPRD) [PMID 16169070]; ESD (BioGRID) [PMID 26344197]; ETFB (HPRD) [PMID 18319262]; EXD2 (BioGRID) [PMID 32877691]; FANCD2 (BioGRID) [PMID 31180492]; FDXR (HPRD) [PMID 18319262]; FGA (IntAct/BioGRID) [PMID 26186194, 28514442, 33961781]; FGB (IntAct/BioGRID) [PMID 26186194, 28514442, 33961781]; FGG (IntAct/BioGRID) [PMID 26186194, 28514442, 33961781]; FH (BioGRID) [PMID 31536960]; FHIT (HPRD) [PMID 18319262]; GABARAPL1 (IntAct) [PMID 20562859]; GATD3 (BioGRID) [PMID 32877691]; GFM1 (BioGRID) [PMID 32877691]; GRPEL1 (BioGRID) [PMID 31536960]; HEXA (BioGRID) [PMID 31536960]; HINT2 (BioGRID) [PMID 32877691]; HNF4A (BIND) [PMID 14988562]; HSCB (IntAct/BioGRID) [PMID 28380382, 33957083].
ALDH2 interacts with HSPB2 (IntAct/BioGRID) [PMID 26465331]; HSPD1 (IntAct/BioGRID/HPRD) [PMID 12387818, 18319262, 29568061]; HSPE1 (BioGRID/HPRD) [PMID 12387818, 18319262]; IARS2 (BioGRID) [PMID 31536960]; IGHA1 (IntAct) [PMID 28514442]; IGHG1 (IntAct) [PMID 28514442]; IGHG3 (IntAct) [PMID 28514442]; IGHG4 (IntAct) [PMID 28514442]; IGKC (IntAct) [PMID 28514442]; IGSF21 (IntAct/BioGRID) [PMID 16169070]; IMMP2L (IntAct/BioGRID) [PMID 31617661]; ITGB3BP (IntAct) [PMID 16169070]; JUN (IntAct) [PMID 25609649]; LDHA (BioGRID) [PMID 26344197]; LDHAL6A (BioGRID) [PMID 26344197]; LDHB (BioGRID) [PMID 26344197, 31536960]; LMNA (BioGRID) [PMID 32344865]; LOXL2 (BioGRID) [PMID 31409639]; LRPPRC (BioGRID) [PMID 32877691]; LRRK2 (IntAct) [PMID 31046837]; MAP3K7 (IntAct/BioGRID) [PMID 32707033]; MAPT (IntAct) [PMID 32812023, 35063084]; MCUR1 (BioGRID) [PMID 32877691]; MDH2 (BioGRID/HPRD) [PMID 18319262, 32877691]; METTL17 (BioGRID) [PMID 32877691].
ALDH2 interacts with MGST3 (IntAct) [PMID 29568061]; MRM1 (BioGRID) [PMID 29568061]; MRPL58 (IntAct/BioGRID) [PMID 20186120]; MRPS26 (BioGRID) [PMID 32877691]; MTG2 (BioGRID) [PMID 32877691]; MTRES1 (BioGRID) [PMID 32877691]; MTRFR (BioGRID) [PMID 32877691]; MYLK (IntAct/BioGRID) [PMID 32707033]; NEK7 (IntAct/BioGRID) [PMID 32707033]; NTRK1 (BioGRID) [PMID 25921289]; NUP35 (BioGRID) [PMID 32344865]; OGT (BioGRID) [PMID 32994395]; PAFAH2 (BioGRID) [PMID 31536960]; PCNA (IntAct) [PMID 26030842]; PDCD6IP (BioGRID) [PMID 26344197]; PDHA1 (BioGRID) [PMID 34079125]; PDK1 (IntAct/BioGRID) [PMID 29568061]; PFDN4 (BioGRID) [PMID 31536960]; PGM1 (BioGRID) [PMID 26344197]; PGR (IntAct) [PMID 33846359]; PKP1 (BioGRID) [PMID 33961781]; PLEKHA4 (BioGRID) [PMID 31091453]; PMPCA (BioGRID) [PMID 32877691]; PMPCB (BioGRID) [PMID 32877691]; PPIA (BioGRID) [PMID 28514442].
ALDH2 interacts with PPP2R1A (BioGRID) [PMID 31536960]; PPP2R5A (BioGRID) [PMID 26186194, 28514442]; PPP2R5C (BioGRID) [PMID 26186194, 28514442, 33961781]; PPP2R5D (BioGRID) [PMID 26186194, 28514442, 33961781]; PRKD2 (IntAct/BioGRID) [PMID 32707033]; PRKN (BioGRID) [PMID 35256949, 35509820]; PSMD10 (BioGRID) [PMID 26186194, 28514442]; QPRT (BioGRID) [PMID 31536960]; RAD23A (BioGRID) [PMID 31536960]; RIPK4 (IntAct/BioGRID) [PMID 32707033]; RPE (BioGRID) [PMID 26344197]; RPL13A (BioGRID) [PMID 21988832]; SERPINA1 (IntAct/BioGRID) [PMID 26186194, 28514442, 33961781]; SERPINB5 (IntAct/BioGRID) [PMID 26186194, 28514442, 33961781]; SIRT3 (IntAct/BioGRID) [PMID 21720390, 28248093]; SIRT4 (IntAct) [PMID 25525879]; SLC25A20 (BioGRID) [PMID 31536960]; SLC35F6 (IntAct/BioGRID/HPRD) [PMID 16169070]; SLCO2B1 (HPRD) [PMID 16169070]; SOD2 (BioGRID) [PMID 26344197]; SOX2 (BioGRID) [PMID 34732716]; SSBP1 (BioGRID) [PMID 31536960, 32877691]; TARDBP (BioGRID) [PMID 29715546]; TBRG4 (BioGRID) [PMID 32877691]; TF (IntAct/BioGRID) [PMID 26186194, 28514442, 33961781].
ALDH2 interacts with TNFRSF10A (IntAct/BioGRID) [PMID 30833792]; TOP1 (IntAct/BioGRID) [PMID 30021884]; TRIM67 (BioGRID) [PMID 36215168]; TRMT61B (IntAct/BioGRID) [PMID 29568061]; TRUB2 (BioGRID) [PMID 32877691]; TUFM (BioGRID) [PMID 32877691]; UBA1 (BioGRID) [PMID 31536960]; UBA5 (IntAct/BioGRID) [PMID 20562859]; UNC119 (IntAct/BioGRID/HPRD) [PMID 16169070]; UQCRC2 (BioGRID) [PMID 26344197]; VBP1 (BioGRID) [PMID 31536960]; VCP (BioGRID) [PMID 35562734]; VPS35 (BioGRID) [PMID 31536960]; VWA8 (BioGRID) [PMID 32877691]; YWHAB (BioGRID) [PMID 31536960]; YWHAE (BioGRID) [PMID 31536960]; YWHAG (BioGRID) [PMID 31536960]; YWHAH (BioGRID) [PMID 31536960]; YWHAZ (BioGRID) [PMID 31536960]; ZRANB1 (BioGRID) [PMID 35944360].